# NR1H3 (nuclear receptor subfamily 1 group H member 3)

Organism: Homo sapiens
Source: ChEA3 tissue library, hematopoietic
Content: genes co-expressed with the factor in samples of this tissue

Co-expressed genes (300):
RARRES2P11, RP11-313J2.1, RASGEF1B, RP11-801G16.2, EEF1DP3, MPHOSPH9, ZNF808, ASB10, C1QC, SPIC, FOLR2, AC096921.2, CD5L, EGLN3P1, C1QB, AVPR1B, TMEM37, ZBTB10, PCNPP2, FAM30B, EPGN, IFITM3, CAPN11, FABP3, TMIGD3,
ZZZ3, CCL18, GPX3, CYP1A1, PCNPP5, BTF3P8, TIMD4, PLTP, SCML2P2, NAP1L4P2, DGCR6L, BEX3, SELENOP, C1QA, AKR1B1P4, NANS, FTL, CYP2U1, FAM30C, PLAGL1, BTF3P12, RPL29, TMEM144, SMIM24, PDE6G,
RPS19, SLC8A3, UBXN1, AC024937.2, YIPF7, XXBAC-B444P24.10, AKR1A1, TRAV8-3, PYHIN5P, CNOT7P1, SF3B5, LYPLA2, PAIP2, RPL18A, RPL36, PABPC1P3, RP11-647O20.1, VCAM1, KCTD14, PPP2R1A, ATP5MC2, RPS14, ZNF234, MRPL57, LRRC37A13P,
BCAP31, BST2, NDUFB11, RRH, TRIM80P, INKA1, RPL3, NOSIP, DSE, TMEM219, ERCC1, ZNF30, RPL15, ECH1, FXYD5, RP11-274M17.2, ZNF761, SERPING1, RAB37, MICAL2, LGMN, SLC25A6, LGALS9, RP11-326L17.1, PSMB10,
COMT, HOPX, SMIM26, OR1L8, VAMP5, MRPS18C, AC012314.1, AC012314.2, AC012314.3, AC012314.4, AC012314.5, AC012314.6, RP11-266L9.6, LAMTOR1, RBM19, SELENOH, HINT1, NDUFB7, PLEKHA8P1, THSD1, APRT, VAMP8, TXN2, NMRAL1, ZNF92P1Y,
VSIG4, UBE2L6, ZNF736, GART, NCSTN, RPL23A, CSNK2B, GET3, DPF2, RP11-224P11.1, COX4I1, RP11-616M22.10, COL4A3, SIL1, RP11-252I14.2, SLCO2B1, RASSF7, RPS21, RP3-352A20.1, TECR, FAHD1, CTD-2022H16.3, HMOX1, C2orf69P3, CYCSP23,
RUVBL2, COMMD6, CD52, R3HCC1, CBR1, RPS15, ARLN, SOX10, RP4-669P10.19, UBQLN4P1, RPS18, PMVK, CHMP6, CD34, PHB1P13, EIF6, ZNF699, S100G, SIDT1, RPLP1, WDR54, NFE2L3P1, ELOB, ANGPT1, NAA38,
C1GALT1P2, MRPL37P1, FAU, OR5BS1, ARL2BPP10, NDUFA3, RP11-449L13.2, LRPAP1, STN1, TEX21P, UFC1, TIPE2, RPS26, UQCRC1, DDX50, KCNIP1, PTP4A1P3, RP11-361A21.3, AIF1, EEF1D, SERPINB6, DAD1, MSRB3, EDF1, ZNF165,
DENND1B, RP11-197B12.1, SUDS3, RPL34, ALOX12P2, CTBP2P6, TMEM125, RP4-673D20.3, GSTP1, ARL2, SELENOW, CCND2P1, ARAF, SPINK2, ZNF593, PRKG2, NOP16, SCNN1D, MRPL24, KB-226F1.5, TMPOP2, EIF3D, NKD1, CD69, CCT6B,
USP24, RPS28, PFDN5, GPR171, CETP, SDHAP3, PHPT1, ISYNA1, GFOD3P, SSU72, USP10, PKD2L1, TMEM116, FLVCR2, RARRES2P1, CTB-102L5.4, NHP2, TRBJ2-3, TRAPPC1, PSME2, GABRG2, NDUFB4, TALDO1, TIMM13, SPX,
ARIH2OS, DCSTAMP, GPX4, IMPDH2, AC009299.5, PRSS57, SCARF1, INHCAP, SPRYD3, RPS3, SKAP1, SNRPD2, RP11-299H22.3, HACL1, ZNF558, TRMT10B, SDR39U1, RPL30, ILK, SCAMP3, UBAC2, POLR2L, PAFAH1B3, RP11-155G14.5, RPL36AP41,
RP11-654E17.2, C19orf53, SEPTIN6, COA3, TTLL8, UPK2, LRRC75A, MCRS1, ZNF211, SYCE1L, NOB1, PQBP1, TRAPPC6A, MRPL22, HSD17B11, CUTA, RPS27P5, CDNF, ANKRD28, FAH, ARMH2, PHKG2, RP11-21C4.4, RP11-453E17.4, RP11-128A6.3
